Gene list: mapk4
Organism: Homo sapiens
Source: Harmonizome dataset GeneRIF Biological Term Annotations
Set type: biological term
Association: gene-biological term associations from literature-supported statements describing functions of genes
Measurement: association by literature curation
mitogen-activated protein kinase 4. Mitogen-activated protein kinase 4 is a member of the mitogen-activated protein kinase family. Tyrosine kinase growth factor receptors activate mitogen-activated protein kinases which then translocate into the nucleus and phosphorylate nuclear targets. Alternative splicing results in multiple transcript variants. [provided by RefSeq, May 2014] (NCBI Entrez Gene Database, 5596)

Genes (6):
- MAPKAPK5 (MAPK activated protein kinase 5)
- IGF2BP1 (insulin like growth factor 2 mRNA binding protein 1)
- MIR127 (microRNA 127)
- MAPK4 (mitogen-activated protein kinase 4)
- MIR433 (microRNA 433)
- PTEN (phosphatase and tensin homolog)
